Organism: Homo sapiens
Source: Enrichr library Rare Diseases AutoRIF ARCHS4 Predictions
Set type: genes associated with a disease
Resource: https://amp.pharm.mssm.edu/geneshot/

Genes (200):
ABCD1, SERPINA5, ACADVL, ZSWIM8, APH1A, MST1, LONP1, AOX1, OGFR, GBF1, PHRF1, ACIN1, CENPB, MAPKAPK2, PLXNB2, CHPF2, BLTP2, RRBP1, INPPL1, ERGIC1, TPCN1, PROC, C4A, TLN1, ARFGAP1,
SYMPK, NDST1, P4HB, NCOR2, CHPF, TMBIM1, ZC3H7B, CAPNS1, SKI, SBF1, HDLBP, EPHX1, LRP5, WDR81, KHNYN, TBC1D9B, SEPTIN9, PRKCSH, ATXN2L, RAB35, ESRRA, MINK1, CNOT12, CLPTM1, NECTIN2,
GAA, TMEM63B, H6PD, USF2, NOMO1, PPP6R1, GRINA, MAT1A, ISY1-RAB43, ABL1, CERS2, REXO1, CARM1, TBC1D2B, DNM2, CDC42BPB, NOP9, MGAT4B, TM9SF4, MYO1C, SERPINF2, GANAB, NACC1, NUCB1, SUPT6H,
MOGS, SELENON, EIF4G1, XAB2, ERF, TAOK2, SLC12A4, SREBF2, GJB1, ANKRD52, DVL3, DAG1, ARHGEF10L, CHMP4B, RUSF1, ILRUN, SLC39A14, SLC39A7, C1S, SZRD1, AP3D1, FLII, KDM5C, CLCN7, HUWE1,
ADIPOR2, DLST, C4B, SLC4A2, U2AF2, AKT1S1, CD81, BTBD2, OGDH, COL18A1, ARHGAP35, PACSIN2, INF2, RP11-958N24.1, ASGR2, UPF1, NUMA1, ABCC1, NPLOC4, ZDHHC5, LRP1, AMBP, RAB5C, ACTN4, NOMO2,
PTPA, C2, GLUD1, NAGLU, GAK, SNX33, BAG6, ATN1, SERPINF1, PC, C1R, PRKACA, SLC38A10, UBR4, SRRM2, CIC, PPP6R2, SEC16A, FOXO4, PLEKHM2, GCN1, PAH, TNS3, TGOLN2, PPP1R12C,
LAMP1, FGFRL1, SCAP, SCARB1, HNRNPUL1, LAMB2, ANAPC2, USP19, INTS1, FURIN, TMEM127, NFE2L1, SURF4, PCNX3, KIAA2013, SDF4, SRCAP, PCYT2, HTT, SEC61A1, ATXN7L3, SEC16B, FAM168B, PXDC1, ALDH4A1,
STRN4, ATRN, MLEC, SCAF1, POR, SCYL1, CLUH, TRAF7, ANO6, TMEM259, SQSTM1, TFE3, GNB2, AKT1, KIF1C, AGPAT3, PRRC2A, SMG5, ZNF865, MGAT1, PTPN23, FBRS, RXRA, ARHGEF11, OAF

Set: Androgen insensitivity syndrome
